# angular gyrus, right, inferior bank of gyrus

Organism: Homo sapiens
Source: Harmonizome dataset Allen Brain Atlas Adult Human Brain Tissue Gene Expression Profiles
Set type: tissue
Association: gene-tissue associations by differential expression of gene across tissues
Measurement: gene expression by microarray

High expression (182):
SERTAD2, FAM24A, JAG2, UBL4A, MAD1L1, PSMD2, ABCF1, SCYL1, LBX1, NUMBL, SYP, AMDHD2, ALDOA, PRKAR1B, CDC37, AARS1, NOS2, DNM1, CSPG4P2Y, ANKRD16, PFDN6, RANGAP1, GPR137, GAS2L1, FKBP8,
HLF, ADAP1, TMED6, CRHR2, SH3GLB2, GPR61, ARFGAP1, ZBTB7A, KATNB1, ESS2, DNASE1L1, BSG, HNF4A, PGD, PPP5C, G6PD, CLPTM1, EPN1, LCN15, HNRNPUL2, PRTN3, NDEL1, AMPD2, TPGS1, ENTPD6,
PNPLA6, AP2M1, LOC645181, CYP1A1, TECPR1, RNF121, OCEL1, ATG9A, DCTN1, PMPCA, CRELD1, BCKDK, HPS6, SMARCC2, OR7G2, RAD51D, NDUFV1, FIBP, ATP13A1, DALRD3, BTBD2, CDC42EP5, EEF1A2, BTBD6, CEP170B,
CCDC124, SPDEF, SH3GL1, P2RX6P, RAB5C, EVI5L, PDAP1, ATP6V0C, PPFIA3, TPI1, UBA1, STK16, MIEF2, FAM168B, RAB3A, DBH, RIPOR1, BORCS8-MEF2B, CAPNS1, SLC22A10, EHBP1L1, ATP6V1B1, SOWAHB, GJB5, SHROOM2,
FOXRED2, FAM228A, SMUG1, PSME3IP1, ZNF787, RPTOR, NPM3, AP2S1, FBXL17, CYBC1, CSTPP1, FRG1BP, PIN1P1, SLC29A4P1, CDIP1, IQGAP3, SPG7, ZNF358, NHSL3, SMYD5, PFKL, PDXP, IL36B, BAD, DUSP8,
PPP2R2C, SBNO2, CTU2, NRSN2, CDK5RAP1, PAH, AGRN, ALDH3A1, SLC39A2, VWA5B2, KCTD13, CRCP, EEF2, KCNH4, ADCY5, AP1S1, GTPBP6, ZNF628, MATN4, IMP3, LRP3, PIGQ, ADD1, TAF15, FBXW5,
SERF1A, ARFIP2, LRRK1, PDE6H, TACO1, ALOX15, MAGEE1, HERC6, THOP1, FOXM1, BICC1, UNC5A, KIF1A, MYPOP, COASY, TTLL12, FAM86DP, SFXN5, UBL7, HAGHL, AP1M1, ASPDH, MCRIP1, UQCRC1, DDX41,
MRTO4, RAB6B, KRTAP4-4, PKD2L1, MAPK8IP3, AP1B1, KLHL31

Low expression (516):
NAGA, CLEC7A, OSTCP2, GAB3, GPX7, CCRL2, NEDD4, PARD6G, H2AC17, CLEC12A, OSTC, SAXO6, RRN3P2, PPP1R8, DNAJB11, ANGPT1, CCL17, CALR, B4GALT1, NCBP1, MRC2, COL22A1, STYX, GIMAP2, DNTTIP2,
MS4A6A, MFAP4, COL14A1, DENND2C, RELL1, FAM186B, UTP15, CRIPTO, CD163, VAMP5, SPATA9, MTREX, PLEK, SLC22A4, SPMIP4, C15orf62, IQGAP2, MRE11, THOC2, LYG1, MMP14, ZNF823, SUCO, PDCD4, ASF1A,
ZNF45, BORA, ANKRD36BP1, ZBTB2, RNU12-2P, FBXO8, ACSL5, TSBP1, SPATA32, FGFBP2, RNF212, HDAC2, ZFAND4, SWT1, CLEC2B, SINHCAF, STEEP1, GABPB1, SCUBE2, IRF2, EML4, ACVR1, SASS6, LOC644135, SNRPF,
BBS9, ZC3H12A, FZD6, LOC646513, PHF10, LOC729839, LOC100147773, HAUS1, NKAPL, KRT78, G3BP1, SNORD14E, NUP43, PDZK1, MIA, CLN5, OSMR, ZNF619, ELP4, GNRHR2, SMNDC1, DNAH9, SLC22A5, LIMD1, GPC3,
PDCD1, ZNF577, CCDC102A, CCDC89, GPX8, CFI, CASS4, AFDN, NSUN7, FCRL5, SGCE, CCNK, ARHGEF35, TES, COLEC12, CLK1, KRABD1, CFAP97, ZNF300, ZIC1, MPLKIP, UEVLD, SEL1L2, SOCS3, NPM1,
PDIA4, BEND7, NXN, H3C7, TRIM13, WDR44, RWDD3, PROCR, TIGD7, IL16, TSLIG2, STT3A, ADIPOR1, MAML3, CA5A, DERL1, ZNF597, SFRP4, POC5, BTN3A1, CMTM6, AGRP, MARVELD2, AIM2, RBMS2,
MTMR11, EP400P1, DDX31, WAPL, OR5K3, SEC23IP, KANSL1L, RNF20, TOP1P1, TMA16, EDEM2, EFCC1, LRRC3, CP, PRR15, SNX29, APIP, LOC644450, CYSLTR1, RAD51B, SOCS6, ARID4A, ESCO1, PRKD3, ASPN,
CAPN7, ARL6IP6, S100A8, NFE2L3, WRN, LINC00312, PLIN1, SGO2, DCTN4, NOBOX, CEP85, DBX2, UFL1, TMEM272, TMEM184A, DPH5, RBL2, RAI14, THAP5, ZNF705A, TIGD2, PRELID3B, HLCS, CYTIP, NID2,
C6orf15, UBA6, C9orf43, DUS4L, DDX52, C5AR1, TCF12, SFN, CCL5, FKBP14, SCP2, VGLL3, SRPX2, GORAB, ZAR1, NSMCE3, MCMDC2, ANGPT2, SLF2, GINS2, ERAP1, PGM3, CDKN2AIP, CLEC1A, TRA2A,
SLFN11, PDIA6, PGGT1B, CT45A6, IL20RA, ZNF799, NCAPG, MTHFSD, CENPK, CATSPERG, METTL18, LHFPL6, MATN2, FANCM, NCR2, ZHX2, ECM2, ADAMTSL4-AS1, FOXN4, FLJ37201, GTF2B, CD44, TOR1AIP2, H1-6, P4HA1,
ZNF683, MANEA, MTMR8, RUVBL1, PLK4, NSUN2, DRC12, ARRDC3, CXCL17, ZFAND6, RBL1, KLHL6, USP30-AS1, SAMD9, KLHL13, RPL23AP82, CD69, KLHL1, DCAF13, FKBP7, EPCIP-AS1, NUCKS1, GBP6, KIF20B, NAA16,
RUFY1, RPAP3, HIBCH, ZSCAN16, NCK1, DDX43, ADAMTS18, OCLN, SERAC1, PCDHB1, ZMYM1, CARD8, LYAR, TOGARAM2, OR6X1, JCHAIN, CTSLP6, C8orf58, ZNF735, PCDHGA4, NHSL1, CPS1, ELMOD2, CCDC18, ATF6,
RORC, MPZL1, PM20D2, TFPI, FAM221A, UTP11, FUT3, MTFR1, IFI16, CFB, TPT1P9, CMTR2, DISP1, SPARC, MICB, ABCE1, TSPAN2, RGS9, GALNT8, PODN, IGF2BP2, HEBP2, LOC389831, TOPORS, ITIH2,
COL6A5, CATSPERE, OTC, KCNE3, CGB5, ACO1, SOX7, BAG2, PATJ, STPG2, ELF1, CRIPTO3, EGFL8, TMBIM4, CATSPER3, PLEKHG4, LCA5, SLC16A4, CYP39A1, C18orf54, BCL6B, IRF8, PLEKHA8P1, BCLAF3, HMGB4,
TFPI2, ZNF571, TFDP1, GKAP1, GMNN, INVS, CPED1, DDC, EIF2AK3, TMEM43, POC1B, TMOD4, COTL1, CD46, MTERF3, ACBD3, HOXD8, PRRX1, ZNF816, AVP, ZNF439, MORC4, CCNE2, SPTLC1, HOMEZ,
SRBD1, FABP5, RNF19B, PLEKHA4, NUFIP2, PIGN, TCAIM, ZNF548, CD2AP, TMEM41B, USP38, TTC27, HNMT, TRAM1, FKTN, SOAT1, MACF1, GABRR3, ZNF175, ZNF788P, TLR3, TTR, SUZ12, GNA13, ENPP3,
TMEM31, C5orf22, ULK4P3, RAP1B, RSRP1, TFDP2, C12orf60, ALDH18A1, ODR4, VPS54, MCM9, FHDC1, BUB3, BIN2, NAMPT, NUDT12, DHX40, LRRN4CL, SMIM10, GPR27, ZNF442, SLC30A6, TMEM38B, MKLN1, PRTG,
FYTTD1, STMP1, ZNF518A, MPHOSPH10, HFM1, ZXDA, EIF3M, TXLNA, ZP1, OR2A14, ZNF705D, KRT4, GON7, VASP, FNBP4, HSD17B7P2, LRCH2, ARFIP1, ACAP2, MANF, SUGT1P1, CT45A1, HNRNPF, TTK, SRSF3,
AP4E1, SLC10A7, PTPN12, DKFZP434A062, HLTF, PSMA3, HRC, LOC401131, AQR, RREB1, DNASE1L3, C9orf85, CMKLR1, MKS1, ZNF230, CAMKMT, CDS2, NAP1L6P, MS4A6E, EFCAB14, RAVER1, CEP162, SERTAD3, GJB2, HSPA1A,
CCDC73, FOXB1, LENG9, SLC25A21-AS1, GPBP1L1, SVIL, H3C4, RBM12B, BIRC2, HLA-DPB2, TIPARP, MSR1, JRKL, BMPR1A, LINC00339, VEGFC, CDKL4, TNF, FOXN2, RPLP2, CASP10, SLC9B1P1, PIGC, ZBTB46, A2ML1,
MTRES1, POLI, PDE5A, ASIP, CNTLN, TAS1R1, DST, SNX2, MS4A4A, ZNF608, SYS1, DNAJC9, STAG2, POLD1, IMPDH2, CCNG1
